adenomatoid tumor
Rattus norvegicus, Rat Genome Database disease ontology annotations

A small, circumscribed, benign tumor of the genital tract, composed of small glandlike spaces lined by flattened or cuboidal mesothelium-like cells. (From Dorland, 27th ed)

Identifier: DOID:746
Synonyms: adenomatoid tumors; adenomatoid tumour; benign localised epithelial mesothelioma; benign localized epithelial mesothelioma
Parent terms: is a benign mesothelioma; is a adenoma
Evidence codes: ISO sequence orthology

Genes annotated directly (1):
- Traf7 (TNF receptor associated factor 7): ISO PMID:29148537
